Organism: Mus musculus
Source: Gene Ontology annotations
Aspect: molecular function
Evidence codes: IEA electronic annotation; ISO sequence orthology; ISS sequence or structural similarity

Genes annotated directly (1):
- Hsd17b12 (hydroxysteroid (17-beta) dehydrogenase 12): enables, IEA; ISS; ISO

GO term: very-long-chain 3-oxoacyl-CoA reductase activity
Catalysis of the reaction: a very-long-chain (3R)-3-hydroxyacyl-CoA + NADP+ = a very-long-chain 3-oxoacyl-CoA + H+ + NADPH. This reaction is the second (reduction) step of the four-step fatty acid elongation cycle in the endoplasmic reticulum that extends fatty acids of C-16 or longer with an additional 2-C unit.
Identifier: GO:0141040
Parent terms: is a oxidoreductase activity, acting on the CH-OH group of donors, NAD or NADP as acceptor
